MCM complex
Dictyostelium discoideum, Gene Ontology annotations

A hexameric protein complex required for the initiation and regulation of DNA replication.

Identifier: GO:0042555
Synonyms: mini-chromosome maintenance complex
Parent terms: is a protein-containing complex
Aspect: cellular component
Evidence codes: IBA biological aspect of ancestor; IEA electronic annotation; ISS sequence or structural similarity

Genes annotated directly (2):
- mcm8 (MCM family protein): part of, ISS; IBA; IEA
- mcm9 (MCM family protein): part of, IBA; IEA

Genes annotated directly: part of, IEA; ISS; IBA (6):
- mcm4 (MCM family protein)
- mcm3 (MCM family protein)
- mcm7 (MCM family protein)
- mcm5 (MCM family protein)
- mcm6 (MCM family protein)
- mcm2 (MCM family protein)
